Human parechovirus 3 full_polyprotein 1..2177
Homo sapiens, Enrichr library Virus-Host PPI P-HIPSTer 2020

Set type: human proteins that interact, or are predicted to interact, with a virus or viral protein
Resource: http://phipster.org/

Genes (54):
- APP (amyloid beta precursor protein)
- ATM (ATM serine/threonine kinase)
- B2M (beta-2-microglobulin)
- BAG3 (BAG cochaperone 3)
- BRCA1 (BRCA1 DNA repair associated)
- CD8A (CD8 subunit alpha)
- CDK2 (cyclin dependent kinase 2)
- CSNK2A1 (casein kinase 2 alpha 1)
- CTNNB1 (catenin beta 1)
- CUL1 (cullin 1)
- EGFR (epidermal growth factor receptor)
- ELAVL1 (ELAV like RNA binding protein 1)
- EP300 (EP300 lysine acetyltransferase)
- ESR1 (estrogen receptor 1)
- EZR (ezrin)
- FN1 (fibronectin 1)
- FTH1 (ferritin heavy chain 1)
- GRB2 (growth factor receptor bound protein 2)
- GSK3B (glycogen synthase kinase 3 beta)
- H2BC21 (H2B clustered histone 21)
- HSPA5 (heat shock protein family A (Hsp70) member 5)
- HSPA8 (heat shock protein family A (Hsp70) member 8)
- ITGA4 (integrin subunit alpha 4)
- LILRB1 (leukocyte immunoglobulin like receptor B1)
- MSN (moesin)
- NPM1 (nucleophosmin 1)
- PFAS (phosphoribosylformylglycinamidine synthase)
- RAD23B (RAD23 nucleotide excision repair protein B)
- RB1 (RB transcriptional corepressor 1)
- RBL1 (RB transcriptional corepressor like 1)
- RBL2 (RB transcriptional corepressor like 2)
- SFN (stratifin)
- SIRT1 (sirtuin 1)
- SQSTM1 (sequestosome 1)
- SRC (SRC proto-oncogene, non-receptor tyrosine kinase)
- STAT1 (signal transducer and activator of transcription 1)
- STAT3 (signal transducer and activator of transcription 3)
- SUMO1 (small ubiquitin like modifier 1)
- TAP2 (transporter 2, ATP binding cassette subfamily B member)
- TARS1 (threonyl-tRNA synthetase 1)
- TP53 (tumor protein p53)
- TRIB3 (tribbles pseudokinase 3)
- TRIM28 (tripartite motif containing 28)
- TSG101 (tumor susceptibility 101)
- UBC (ubiquitin C)
- VARS1 (valyl-tRNA synthetase 1)
- VCAM1 (vascular cell adhesion molecule 1)
- VCP (valosin containing protein)
- YWHAB (tyrosine 3-monooxygenase/tryptophan 5-monooxygenase activation protein beta)
- YWHAE (tyrosine 3-monooxygenase/tryptophan 5-monooxygenase activation protein epsilon)
- YWHAG (tyrosine 3-monooxygenase/tryptophan 5-monooxygenase activation protein gamma)
- YWHAH (tyrosine 3-monooxygenase/tryptophan 5-monooxygenase activation protein eta)
- YWHAQ (tyrosine 3-monooxygenase/tryptophan 5-monooxygenase activation protein theta)
- YWHAZ (tyrosine 3-monooxygenase/tryptophan 5-monooxygenase activation protein zeta)
